Organism: Homo sapiens
Source: RegNetwork

Targets (4):
FBXW7 FDFT1 LPP YWHAG

Regulator: SHPRH (SNF2 histone linker PHD RING helicase)
